Organism: Homo sapiens
Source: Harmonizome dataset WikiPathways Pathways 2024
Set type: pathway
Association: protein-pathway associations from curated pathways
Measurement: association by literature curation

Genes (105):
- ATP5F1A (ATP synthase F1 subunit alpha)
- ATP5F1B (ATP synthase F1 subunit beta)
- ATP5F1C (ATP synthase F1 subunit gamma)
- ATP5F1D (ATP synthase F1 subunit delta)
- ATP5F1E (ATP synthase F1 subunit epsilon)
- ATP5IF1 (ATP synthase inhibitory factor subunit 1)
- ATP5MC1 (ATP synthase membrane subunit c locus 1)
- ATP5MC2 (ATP synthase membrane subunit c locus 2)
- ATP5MC3 (ATP synthase membrane subunit c locus 3)
- ATP5ME (ATP synthase membrane subunit e)
- ATP5MF (ATP synthase membrane subunit f)
- ATP5MG (ATP synthase membrane subunit g)
- ATP5PB (ATP synthase peripheral stalk-membrane subunit b)
- ATP5PD (ATP synthase peripheral stalk subunit d)
- ATP5PF (ATP synthase peripheral stalk subunit F6)
- ATP5PO (ATP synthase peripheral stalk subunit OSCP)
- COX11 (cytochrome c oxidase copper chaperone COX11)
- COX15 (cytochrome c oxidase assembly factor COX15)
- COX17 (cytochrome c oxidase copper chaperone COX17)
- COX4I1 (cytochrome c oxidase subunit 4I1)
- COX5A (cytochrome c oxidase subunit 5A)
- COX5B (cytochrome c oxidase subunit 5B)
- COX6A1 (cytochrome c oxidase subunit 6A1)
- COX6A2 (cytochrome c oxidase subunit 6A2)
- COX6B1 (cytochrome c oxidase subunit 6B1)
- COX6C (cytochrome c oxidase subunit 6C)
- COX7A1 (cytochrome c oxidase subunit 7A1)
- COX7A2 (cytochrome c oxidase subunit 7A2)
- COX7A2L (cytochrome c oxidase subunit 7A2 like)
- COX7B (cytochrome c oxidase subunit 7B)
- COX7C (cytochrome c oxidase subunit 7C)
- COX8A (cytochrome c oxidase subunit 8A)
- COXFA4 (cytochrome c oxidase associated subunit FA4)
- DMAC2L (distal membrane arm assembly component 2 like)
- MT-ATP6 (mitochondrially encoded ATP synthase 6)
- MT-ATP8 (mitochondrially encoded ATP synthase 8)
- MT-CO1 (mitochondrially encoded cytochrome c oxidase I)
- MT-CO2 (mitochondrially encoded cytochrome c oxidase II)
- MT-CO3 (mitochondrially encoded cytochrome c oxidase III)
- MT-CYB (mitochondrially encoded cytochrome b)
- MT-ND1 (mitochondrially encoded NADH dehydrogenase 1)
- MT-ND2 (mitochondrially encoded NADH dehydrogenase 2)
- MT-ND3 (mitochondrially encoded NADH dehydrogenase 3)
- MT-ND4 (mitochondrially encoded NADH dehydrogenase 4)
- MT-ND4L (mitochondrially encoded NADH 4L dehydrogenase)
- MT-ND5 (mitochondrially encoded NADH dehydrogenase 5)
- MT-ND6 (mitochondrially encoded NADH dehydrogenase 6)
- NDUFA1 (NADH:ubiquinone oxidoreductase subunit A1)
- NDUFA10 (NADH:ubiquinone oxidoreductase subunit A10)
- NDUFA11 (NADH:ubiquinone oxidoreductase subunit A11)
- NDUFA12 (NADH:ubiquinone oxidoreductase subunit A12)
- NDUFA13 (NADH:ubiquinone oxidoreductase subunit A13)
- NDUFA2 (NADH:ubiquinone oxidoreductase subunit A2)
- NDUFA3 (NADH:ubiquinone oxidoreductase subunit A3)
- NDUFA5 (NADH:ubiquinone oxidoreductase subunit A5)
- NDUFA6 (NADH:ubiquinone oxidoreductase subunit A6)
- NDUFA7 (NADH:ubiquinone oxidoreductase subunit A7)
- NDUFA8 (NADH:ubiquinone oxidoreductase subunit A8)
- NDUFA9 (NADH:ubiquinone oxidoreductase subunit A9)
- NDUFAB1 (NADH:ubiquinone oxidoreductase subunit AB1)
- NDUFB1 (NADH:ubiquinone oxidoreductase subunit B1)
- NDUFB10 (NADH:ubiquinone oxidoreductase subunit B10)
- NDUFB2 (NADH:ubiquinone oxidoreductase subunit B2)
- NDUFB3 (NADH:ubiquinone oxidoreductase subunit B3)
- NDUFB4 (NADH:ubiquinone oxidoreductase subunit B4)
- NDUFB5 (NADH:ubiquinone oxidoreductase subunit B5)
- NDUFB6 (NADH:ubiquinone oxidoreductase subunit B6)
- NDUFB7 (NADH:ubiquinone oxidoreductase subunit B7)
- NDUFB8 (NADH:ubiquinone oxidoreductase subunit B8)
- NDUFB9 (NADH:ubiquinone oxidoreductase subunit B9)
- NDUFC1 (NADH:ubiquinone oxidoreductase subunit C1)
- NDUFC2 (NADH:ubiquinone oxidoreductase subunit C2)
- NDUFS1 (NADH:ubiquinone oxidoreductase core subunit S1)
- NDUFS2 (NADH:ubiquinone oxidoreductase core subunit S2)
- NDUFS3 (NADH:ubiquinone oxidoreductase core subunit S3)
- NDUFS4 (NADH:ubiquinone oxidoreductase subunit S4)
- NDUFS5 (NADH:ubiquinone oxidoreductase subunit S5)
- NDUFS6 (NADH:ubiquinone oxidoreductase subunit S6)
- NDUFS7 (NADH:ubiquinone oxidoreductase core subunit S7)
- NDUFS8 (NADH:ubiquinone oxidoreductase core subunit S8)
- NDUFV1 (NADH:ubiquinone oxidoreductase core subunit V1)
- NDUFV2 (NADH:ubiquinone oxidoreductase core subunit V2)
- NDUFV3 (NADH:ubiquinone oxidoreductase subunit V3)
- SCO1 (synthesis of cytochrome C oxidase 1)
- SDHA (succinate dehydrogenase complex flavoprotein subunit A)
- SDHB (succinate dehydrogenase complex iron sulfur subunit B)
- SDHC (succinate dehydrogenase complex subunit C)
- SDHD (succinate dehydrogenase complex subunit D)
- SLC25A14 (solute carrier family 25 member 14)
- SLC25A27 (solute carrier family 25 member 27)
- SLC25A4 (solute carrier family 25 member 4)
- SLC25A5 (solute carrier family 25 member 5)
- SLC25A6 (solute carrier family 25 member 6)
- SURF1 (SURF1 cytochrome c oxidase assembly factor)
- UCP1 (uncoupling protein 1)
- UCP2 (uncoupling protein 2)
- UCP3 (uncoupling protein 3)
- UQCR10 (ubiquinol-cytochrome c reductase, complex III subunit X)
- UQCR11 (ubiquinol-cytochrome c reductase, complex III subunit XI)
- UQCRB (ubiquinol-cytochrome c reductase binding protein)
- UQCRC1 (ubiquinol-cytochrome c reductase core protein 1)
- UQCRC2 (ubiquinol-cytochrome c reductase core protein 2)
- UQCRFS1 (ubiquinol-cytochrome c reductase, Rieske iron-sulfur polypeptide 1)
- UQCRH (ubiquinol-cytochrome c reductase hinge protein)
- UQCRQ (ubiquinol-cytochrome c reductase complex III subunit VII)

Gene list: Electron transport chain OXPHOS system in mitochondria
Link: https://www.wikipathways.org/pathways/WP111.html
